Set: BLUE-1
Species: Homo sapiens
Database: Enrichr library DepMap WG CRISPR Screens Broad CellLines 2019
Set type: genes whose CRISPR knockout reduces the fitness of a cancer cell line
Resource: https://depmap.org/

Genes (448):
ABCG1, ACACA, ACLY, ADAT3, ADNP, ADSS2, ALAD, ALDH18A1, ALG12, ALG3, ALG6, ALG8, ALG9, AMD1, ANKRD54, AP1M1, APC, API5, ARF1, ARF6, ARID1A, ARID2, ASH2L, ASS1, ATF6,
ATIC, ATP1B3, ATP2B1, ATP5F1A, ATP5MC1, ATP5MG, ATP6V0A2, ATP6V0E1, ATXN7L3, AVEN, AVPR1A, AZIN1, BBLN, BCCIP, BCL6, BORCS5, BORCS7, BPTF, BRD2, BRD8, BTAF1, BTBD17, BTF3, C4A, C8orf33,
CAMLG, CAND1, CARM1, CBFB, CCDC30, CCDC51, CCND3, CCNT1, CD19, CD27, CD79A, CD79B, CDCA3, CDH24, CDK10, CDK12, CDK4, CDK5RAP2, CEP55, CEPT1, CHKA, CHP1, CHUK, CIAO2A, CIT,
CKS2, CLK2, CLPB, CMIP, COA3, COA5, COA6, COQ5, COQ7, COX10, COX11, COX16, COX4I1, CPE, CR1L, CREB1, CRP, CRYBB3, CSNK2A1, CTBP1, CTBP2, CWC25, CYB561A3, CYP27B1, DARS2,
DCPS, DDN, DDX39A, DEFB118, DENND1A, DENND4A, DERL1, DERL2, DHX29, DIDO1, DIS3L, DLD, DLST, DNAJA1, DNAJB11, DNAJC19, DNAJC3, DOLPP1, DPH1, DPH2, DPM1, DPM3, DPPA3, DPY30, DROSHA,
DUOX2, DYRK1A, EBF1, EED, EFR3A, EIF3J, EIF4E2, ELAVL1, ELOA, ENSA, EP300, EPS8L3, ESPN, FBXO11, FBXW11, FDX1, FGF14, FGFR1OP2, FH, FNIP1, FOCAD, FOXL2, FOXN1, FOXO1, FPGS,
FUS, GABPB1, GALE, GANAB, GAPVD1, GATC, GCSH, GDI2, GFM2, GFPT1, GIGYF2, GNPNAT1, GOLGA6L10, GPI, GSTM3, H2AC18, H2BC18, HAPLN2, HAX1, HBS1L, HCRTR1, HDAC1, HK2, HMBS, HNRNPA0,
HNRNPA2B1, HOMER3, HSD11B1L, HSPA8, HTRA2, IBA57, ICMT, IDH3A, IGFBP3, IGFBP7, IGSF3, IKZF3, INO80B, IPPK, IRF8, IRX3, ISCA1, IWS1, JPH4, KCTD10, KDSR, KEAP1, KGD4, KHDC4, KIF18B,
KIF20A, KLHL3, KLHL40, KMT2D, KRT7, KRTAP10-1, LDB1, LEO1, LGALS3BP, LIAS, LIG1, LIG3, LINC02875, LIPT1, LIPT2, LRP8, LRRC71, LTB4R2, MAML1, MAPK14, MARCHF5, MATR3, MBNL1, MCAT, MDC1,
MECR, MED15, MED23, MED24, MEF2B, MGAT1, MICALL1, MIMS1, MLLT1, MNT, MOGS, MORF4L1, MPDU1, MRM2, MRPL22, MRPL23, MRPL24, MRPL46, MRPL47, MRPL48, MRPL51, MRPS15, MRPS2, MRPS28, MRPS30,
MSL1, MTERF3, MTMR3, MTRF1L, MUS81, MYB, MYO9B, MYT1L, NAGLU, NAMPT, NARS2, NCKAP1L, NDUFB7, NFU1, NGRN, NIPBL, NMNAT1, NPIPA5, NSMCE4A, NSRP1, NSUN4, NUP50, NXT1, OBP2A, OGDH,
OPA1, OR51I2, OR6C6, OR7G2, OS9, OSBP, OST4, OXSM, PAGR1, PAICS, PAX5, PAXIP1, PDCL, PDE8B, PFAS, PFDN4, PITRM1, PMM2, POLG, POU2AF1, PPCDC, PPCS, PPIAL4D, PPME1, PRCC,
PRKCE, PRKCSH, PROCA1, PRODH, PRPF39, PRUNE1, PSPC1, PTAR1, PTCD1, PTMA, RAB35, RAC3, RAD1, RBFA, RBM15, RBM33, RBM38, RBM4, RBM5, RBSN, RBX1, RC3H1, RCE1, RDM1, REEP1,
RFK, RHEB, RHOA, RHOG, RHOH, RIC3, RNASEH2A, RNASEH2B, RNF224, RPIA, RPL26L1, RPP25L, RPS26, RPUSD4, RRAD, RRAGC, SAMD4B, SAP130, SATB1, SCAF4, SCO1, SCO2, SETD5, SFXN1, SGPP1,
SH3GL1, SHARPIN, SIRPA, SKI, SKIC2, SKIC3, SLC16A1, SLC19A1, SLC20A1, SLC25A1, SLC25A19, SLC2A1, SLC31A1, SLC33A1, SLC35G3, SLC39A9, SLC3A2, SLC4A5, SLC4A7, SMARCA4, SMARCA5, SMIM7, SP5, SPI1, SPMAP1,
SRD5A3, SRM, SSB, STK11, STK38, STRADA, STUB1, SUCLA2, SUCLG1, SUDS3, SUPT20H, SUPT7L, SYK, SYNJ1, SYVN1, TADA1, TADA2B, TAF12, TAF13, TAF3, TAF5L, TAF6L, TASP1, TBL1XR1, TCF3,
TEFM, TFB1M, TFPT, TIMM10B, TIMM17A, TPBGL, TPK1, TRIP12, TRIT1, TRMT10C, TRMT61A, TRNAU1AP, TRPC1, TRPM1, TRUB2, TSC2, TTC14, TTC7A, TTLL11, TUFM, TXN2, UBE2G1, UBE2G2, UCHL5, UGP2,
UMPS, UQCC2, UQCR10, UROS, VAV1, VPS45, VPS54, VPS8, WDR48, WDR59, WDR83, WRAP53, XTBD1, YME1L1, YPEL3, YWHAE, YWHAZ, ZC3H11A, ZC3HC1, ZEB2, ZFTRAF1, ZMIZ1, ZNHIT1
